# UMP biosynthetic process

Organism: Bos taurus
Source: Gene Ontology annotations
Aspect: biological process
Evidence codes: IBA biological aspect of ancestor; IEA electronic annotation; ISS sequence or structural similarity

The chemical reactions and pathways resulting in the formation of UMP, uridine monophosphate.

Genes annotated directly (1):
- UMPS (uridine monophosphate synthetase): involved in, IEA; ISS; IBA

Further genes annotated to more specific terms (8):
UPP2, UCKL1, UCK1, CDA, UCK2, DHODH, CAD, UPP1

Identifier: GO:0006222
Synonyms: UMP anabolism; UMP biosynthesis; UMP formation; UMP synthesis
Parent terms: is a pyrimidine ribonucleoside monophosphate biosynthetic process; is a pyrimidine ribonucleotide biosynthetic process; is a UMP metabolic process
Child terms with annotated genes: 'de novo' UMP biosynthetic process (3); UMP salvage (6)
